negative regulation of apoptotic DNA fragmentation
Homo sapiens, Gene Ontology annotations

Any process that stops, prevents or reduces the frequency, rate or extent of apoptotic DNA fragmentation.

Identifier: GO:1902511
Synonyms: down regulation of apoptotic DNA fragmentation; down regulation of DNA catabolic process during apoptosis; down regulation of DNA catabolism during apoptosis; down regulation of DNA fragmentation involved in apoptotic nuclear change; down regulation of endonucleolytic DNA catabolic process involved in apoptosis; down-regulation of apoptotic DNA fragmentation
Parent terms: is a regulation of apoptotic DNA fragmentation; is a negative regulation of DNA catabolic process
Regulates: negatively regulates apoptotic DNA fragmentation
Aspect: biological process
Evidence codes: IBA biological aspect of ancestor; IDA direct assay; IEA electronic annotation; IMP mutant phenotype

Genes annotated directly (2):
- DFFB (DNA fragmentation factor subunit beta): involved in, IDA PMID:11371636
- DFFA (DNA fragmentation factor subunit alpha): acts upstream of or within, IDA PMID:15572351 | involved in, IDA PMID:11371636; IMP PMID:19944011; IBA; IEA

Complexes and other annotated entities (1):
- DNA fragmentation factor complex: involved in, IDA PMID:11371636
